Phosphodiesterase 7B (PDE7B)
Therapeutic Target Database, discontinued target

Gene: PDE7B
Synonyms: cAMPspecific 3',5'cyclic phosphodiesterase 7B; cAMP-specific 3',5'-cyclic phosphodiesterase 7B
Class: Phosphoric diester hydrolase
EC number: EC 3.1.4.53
Function: May be involved in the control of cAMP-mediated neural activity and cAMP metabolism in the brain. Hydrolyzes the second messenger cAMP, which is a key regulator of many important physiological processes.

Drugs by highest clinical status
Discontinued in Phase 1: PF-3557156 (modulator)
Investigative: BRL50481 (inhibitor); SCH51866 (inhibitor)
